Autosomal recessive polycystic kidney disease
Homo sapiens, Enrichr library Rare Diseases AutoRIF Gene Lists

Set type: genes associated with a disease
Resource: https://amp.pharm.mssm.edu/geneshot/

Genes (273):
LOX, CPD, CD14, ERAS, POMC, ARF4, BAX, CASP7, PKD2, CA2, IGF1R, FOS, ARL6, WDR19, SCTR, EDA, SSTR2, SLC37A4, ATXN10, SLK, TRPV4, CD68, CASP3, STS, TCTN1,
KIF3A, FABP3, CASP8, NDFIP2, TFAP2A, ABCB11, DICER1, VEGFA, LGALS1, ERBB4, RELA, AVPR2, INVS, KRT8, FGF2, HOXB7, PGP, MAK, SEC63, ESPN, CD163, POLE, HAGH, SALL1, IGF1,
P2RX7, CDC25A, TSC1, ANKS6, SKI, PKD2L1, NPHS2, RYR2, SEC61B, GLIS1, CCND1, AQP3, FJX1, MTOR, HAVCR1, C2, SMAD3, AQP1, EPHX1, CYS1, ANG, GLIS2, NPHP1, PGD, INHBA,
GLI1, C4B, MEP1A, CAMLG, LGALS3, MAP2K5, MYC, CLU, TMEM237, MUC1, MKS1, PTH, GCK, MKI67, HRC, GLI3, KIF12, NEK8, CAST, NPHP3, CEMIP2, ADO, RCC1, ADAM17, TLR4,
CTNNB1, PRKCSH, APOE, RHOA, AHI1, INCENP, MDK, FAM186B, F2, MSN, GPSM1, GSTA1, RHO, PDE1B, IFT88, TMEM216, PCNA, NUCLEOLIN, GSTP1, RCOR1, HDAC6, ACE, NPC1, SHH, CALU,
DACH1, CPLANE1, CDK4, SRI, MUC6, DPT, G6PC1, AIDA, PAX8, CD34, GLIS3, NPHP4, AFP, SSTR5, XBP1, MIP, PAX2, F9, ETFDH, ERBB2, TRAM2, CYC1, KIAA0586, CLTRN, EVL,
ARL3, BRAF, PTS, NEK9, CTSL, HNF1B, CUX1, CST3, BAD, EPO, RYR3, RPGRIP1L, PDK1, GANAB, GALE, PIAS1, C3, IL18, FAU, MMUT, RYR1, EPCAM, PKHD1, HIF1AN, ACD,
FREM3, PKD1, KIT, CTNS, RAB26, ABR, MEP1B, HIF1A, BCL2L1, KRT20, ALG8, NTHL1, CEP164, AVP, BBS12, EIF4E, GAL, BMP4, NOTCH3, TRAM1, UMOD, GSK3B, MBP, DOLK, POR,
NPPB, TMEM67, CC2D2A, ERG, ONECUT1, TAFAZZIN, BCL2, MCM3, KL, AQP2, TRPM2, CFTR, B9D1, SCT, EVC, BBS1, TGFB1, RPE, ARNT, TPO, SLC9A1, PI3, HEXA, GAN, PDGFRB,
FREM2, MADD, FRAS1, EGFR, TPR, RAC1, THBS1, FRY, BICC1, TNF, BLTP1, SRC, MARCO, KDR, MMD, EGF, MPP4, VHL, TCTN2, MCOLN1, VEGFC, OFD1, NODAL, KRT7, RHD,
KRT18, KIF3B, TFAP2B, AREG, SSTR3, TSC2, CCK, CEP290, NEDD4, BTC, CCN2, HBEGF, OSM, IGFBP3, TFAP2C, REN, DZIP1L, EIF4EBP1, PRKD1, SSTR1, GLI2, HSD17B2, ERN1
